Organism: Xenopus laevis
Source: Gene Ontology annotations
Aspect: molecular function
Evidence codes: IEA electronic annotation

Genes annotated directly (1):
- blvra.L: enables, IEA

GO term: biliverdin reductase [NAD(P)H] activity
Catalysis of the reaction: bilirubin IXalpha + NAD(P)+ = biliverdin IXalpha + NAD(P)H + H+.
Identifier: GO:0004074
Synonyms: biliverdin reductase [NAD(P)+] activity
Parent terms: is a oxidoreductase activity, acting on the CH-CH group of donors, NAD or NADP as acceptor
